# signaling

Organism: Mus musculus
Source: miEAA, miRPathDB GO Biological process mature

microRNAs (8):
- mmu-miR-206-3p
- mmu-miR-466o-5p
- mmu-miR-1a-3p
- mmu-miR-466b-5p
- mmu-miR-1191b-3p
- mmu-miR-186-5p
- mmu-miR-466c-5p
- mmu-miR-7650-3p
